Organism: Homo sapiens
Source: miEAA, GO Annotations indirect mature

microRNAs (13):
- hsa-miR-335-5p
- hsa-miR-7152-3p
- hsa-miR-3688-3p
- hsa-miR-296-3p
- hsa-miR-490-5p
- hsa-miR-6791-5p
- hsa-miR-27b-3p
- hsa-miR-605-5p
- hsa-miR-25-3p
- hsa-miR-2681-3p
- hsa-miR-4308
- hsa-miR-4292
- hsa-miR-5093

microRNA set: CX3C chemokine receptor binding (GO:0031737)
